Organism: Homo sapiens
Source: ChEA3 tissue library, upper GI
Content: genes co-expressed with the factor in samples of this tissue

Co-expressed genes (300):
TRAPPC14 RP3-384D21.2 GAL3ST3 CKS1BP7 AC005014.5 SUGT1P2 PDCD2L PHF21B RP11-231N9.1 ELOVL3 ATP8A2P1 CHRNA5 AC015688.3 HSPE1P27 RP4-799P18.5 RP11-478C6.6 AC005776.1 HMGB1P31 DORIP1 CTD-2063L20.1 KBTBD11-OT1 CTD-3145H4.1 GGN SV2B RP11-715J22.1
RPL30P2 PAIP1P1 PPIAP6 RPS15AP5 RAC1P4 GAPDHP44 SLC4A1APP2 RP11-467J12.3 AC004938.5 RP11-326C3.16 RPL7AP65 TLX3 ZSWIM5P2 VN1R80P RP1-228P16.7 AC010150.1 HDAC9 OR10AA1P RP11-158M2.6 OGDHL FNTA BTF3L4 MTCYBP3 RP11-5P22.1 RP4-765C7.2
RP11-578F21.1 UBE2V1P1 COLEC11 XKR7 BMPR1A ZWILCH RP11-568J23.1 KLC2 SCX RP11-220D10.1 RP4-785G19.2 LRRC9 CCR7 RHBDD3 NPM1P13 SH2D3C HSP90AB7P PCP2 BRDT AP000281.1 ZNF565 RP11-1281K21.10 PMEL RLIMP1 AIM2
TDRKH DNAJB1P1 CATSPERE TMEM178B CNTROB KLHL14 KIF3B MRPL49 AASDHPPT RP11-268I9.1 NMNAT2 LHX2 AMIGO2 RP3-375P9.2 MAGI2 VWA1 ANKRD53 SGCG RP1-190J20.2 RP11-350O14.18 POLD3 CTRL TRAF5 CTSO COPS3
RPL10L MRPL49P1 SGK2 BMS1P13 MLYCD CCL15 MPHOSPH6 NEIL2 RPS4XP1 ACOT7 SSX7 RPL30P11 OLA1P2 TSPOAP1 RP11-415K20.1 GABRQ RMI2 FBP1 BBOX1 GAPDHP70 ZNF182 RP11-439L8.2 RP11-347C18.1 PPID RP11-357K9.2
PACSIN1 COPRS FRG1JP FBXL15 NRN1 SLC30A10 GYPE KMT5C KIAA0408 HTR1DP1 PLN FASTKD3 FAM131C ACVR1C CCZ1 ISM2 CACYBPP2 LARS2 LTBP3 WDR75 CALM1P1 REEP6 AMMECR1 RP11-58A11.2 C2orf80
DIXDC1 CLIC6 SPDYE19P MACIR DDX11 PKHD1 TMEM97 RP11-468E2.1 NBPF13P SAMD15 RPSAP54 MPZL1 GRIA2 CCNK LPAR2 HIGD2B BMERB1 MMGT1 GUSBP1 LCORL INPP4A CH17-39B16.1 SIX1 RP11-107F6.4 SPATC1L
DLX2 PAQR8 NDUFAF5 RP11-51C14.1 ACVR2B OLIG3 CELF3 PSG5 FAM187A AP000354.2 CTD-2331H12.8 RP11-1079K10.1 NUP62CL GCSAML TTI1 HSPH1 MTND5P28 TRPM1 RP3-401D24.1 RP11-49P4.7 RP11-558O12.1 PPP1R7 RP11-941H19.2 AMIGO1 MEN1
RP11-120J4.1 HES5 GPR27 TMEM126B THRAP3P1 HMX2 HOMEZ RNF34 NDUFB4P3 DNAJC6 PDCD6IPP2 AC087163.2 TOPBP1 YWHAEP7 RP11-457M11.6 XKR8 ZNF223 FTLP10 CUZD1 AC105052.1 CACYBP YWHAE ATXN10 LIMS1 P2RX3
TSC22D1 ZNF678 RBBP7 CDH6 MGAT5B TUBB3 CHAF1A CFL1 SLC12A5 SLC27A3 TUBBP8 ATP11A CCDC22 CISD3 MYNN UBL7 AK4 PFN2 MYD88 TCERG1L SMYD5 TRIM36 USP2 PRDM10 GOLGA6L5P
MORF4L1 SGTB SLC39A12 PHTF2 SOX17 ABCB10 CHUK FMC1-LUC7L2 NCAPD3 GTF2E1 KPNA1 REEP3 ZFYVE9P1 RP11-401N16.2 CENPS CAND1 ADCY8 HTR1E ARL2BP SLX9 RP11-203I2.2 PIF1 HSD11B1 MTMR1 RP11-147I3.1
MROH6 PI4K2A NUDT13 HNRNPCP3 DEK ZSCAN22 RP11-255H23.2 ZNF175 SLC39A1 MTCP1 RHBDD2 GPR32 AC138517.6 NUDT15 TRMT10A KIF24 CRIPAK GOLGA8R ASCL1 CDC6 SPEF1 CDH24 RP11-327P2.7 SPAG5 SLC25A22

Transcription factor: PAX3 (paired box 3)
